Organism: Mus musculus
Source: Gene Ontology annotations
Aspect: biological process
Evidence codes: IBA biological aspect of ancestor; IEA electronic annotation; IMP mutant phenotype; ISO sequence orthology; ISS sequence or structural similarity

Genes annotated directly (9):
- Ahdc1 (AT hook, DNA binding motif, containing 1): involved in, IMP PMID:35585237; IEA; ISO
- Cdsn (corneodesmosin): involved in, IEA; ISS; IBA; ISO
- Errfi1 (ERBB receptor feedback inhibitor 1): involved in, IMP PMID:16648858
- Itga2 (integrin alpha 2): involved in, ISO; IEA
- Itgb4 (integrin beta 4): involved in, ISO
- Psen1 (presenilin 1): involved in, IMP PMID:20208556; IEA
- Psen2 (presenilin 2): involved in, IMP PMID:20208556; IEA
- Srf (serum response factor): acts upstream of or within, IMP PMID:20047077
- Trp63 (transformation related protein 63): acts upstream of or within, IMP PMID:17041603

Genes annotated directly: involved in, IEA; ISO (4):
Itga6 Vps33b Col1a1 Col1a2

Shown not to apply (1):
- Abca12 (ATP-binding cassette, sub-family A member 12): involved in, IMP PMID:27551807

GO term: skin morphogenesis
The process in which the anatomical structures of the skin are generated and organized. The skin is the external membranous integument of an animal. In vertebrates the skin generally consists of two layers, an outer nonsensitive and nonvascular epidermis (cuticle or skarfskin) composed of cells which are constantly growing and multiplying in the deeper, and being thrown off in the superficial layers, as well as an inner, sensitive and vascular dermis (cutis, corium or true skin) composed mostly of connective tissue.
Identifier: GO:0043589
Parent terms: is a animal organ morphogenesis; part of skin development
